Organism: Homo sapiens
Source: Enrichr library Jensen DISEASES
Set type: genes associated with a disease
Resource: http://diseases.jensenlab.org/

Genes (25):
ACTR2, C4BPA, CD34, CD40LG, CD79A, CDC42, CFL1, DOCK8, FNBP1L, JMY, NBEAL2, NCK1, PRICKLE3, SPN, TBC1D25, TRIP10, WAS, WASF2, WASHC3, WASL, WHAMM, WIPF2, WIPF3, ZNF182, ZNF81

Gene list: Wiskott-Aldrich syndrome
